Organism: Rattus norvegicus
Source: Alliance of Genome Resources disease annotations
Evidence codes: IEA electronic annotation

Associated genes (2):
- Fermt3 (FERM domain containing kindlin 3): implicated via orthology, IEA based on FERMT3 (Hsa), Fermt3 (Mmu)
- Rasgrp2 (RAS guanyl releasing protein 2): implicated via orthology, IEA based on Rasgrp2 (Mmu)

Disease: leukocyte adhesion deficiency 3
A leukocyte adhesion deficiency that is characterized by a defect in beta integrins 1, 2, and 3; which impairs the integrin activation cascade and has material basis in mutation in FERMT3 gene on chromosome 11q12.
Identifier: DOID:0110912
Synonyms: IADD; integrin activation deficiency disease; LAD1V; LAD1 variant; LAD3; leukocyte adhesion deficiency 1 variant
Parent terms: is a leukocyte adhesion deficiency
